# Rectus femoris muscle atrophy

Organism: Homo sapiens
Source: Human Phenotype Ontology gene annotations

Genes with this phenotype in their diseases (1):
- RYR1 (ryanodine receptor 1): Central core disease (ORPHA:597); Congenital myopathy with myasthenic-like onset (ORPHA:424107); Congenital multicore myopathy with external ophthalmoplegia (ORPHA:98905, occasional)

Identifier: HP:0040191
Synonyms: Atrophy of the rectus femoris muscles
Parent terms: is a Quadriceps muscle atrophy
